DNA (cytosine-5-)-methyltransferase activity, acting on CpG substrates
Gallus gallus, Gene Ontology annotations

Catalysis of the reaction: S-adenosyl-L-methionine + CpG (in DNA) = S-adenosyl-L-homocysteine + 5-MeCpG (in DNA).

Identifier: GO:0051718
Parent terms: is a DNA (cytosine-5-)-methyltransferase activity
Aspect: molecular function
Evidence codes: IBA biological aspect of ancestor

Genes annotated directly (1):
- DNMT3B (DNA methyltransferase 3 beta): enables, IBA
